Gene list: the information processing pathway at the ifn beta enhancer
Species: Homo sapiens
Database: Harmonizome dataset Biocarta Pathways
Set type: pathway
Association: protein-pathway associations from curated pathways
Measurement: association by literature curation

Genes (29):
ACTB ARID1A ATF2 CREBBP GTF2A1 GTF2B GTF2E1 GTF2F1 GTF3A HMGB1 IFNB1 IRF1 IRF2 IRF3 IRF4 IRF5 IRF6 IRF7 JUN KAT2B NR3C1 POLR2A RELA SMARCA4 SMARCB1
SMARCC1 SMARCC2 SMARCD1 SMARCE1
